Organism: Homo sapiens
Source: Probes & Drugs

Targets (6):
- NPC1 (NPC intracellular cholesterol transporter 1): biochemical pActivity 5.6
- SMN1 (survival of motor neuron 1, telomeric): biochemical pActivity 4.95
- RAB9A (RAB9A, member RAS oncogene family): biochemical pActivity 5.5
- LMNA (lamin A/C): biochemical pActivity 7.1
- TP53 (tumor protein p53): biochemical pActivity 5.0
- RORC (RAR related orphan receptor C): biochemical pActivity 6.25

Compound: WAY-113322
